Compounds and their targets, DrugCentral
Organism: Hepatitis B virus genotype B1 subtype adw (isolate Japan/pJDW233/1988)

entecavir: Protein P (P; polyprotein)
